TRAPPC6A (Homo sapiens): relations recorded in MSigDB transcription factor motif sets

TRAPPC6A has its expression controlled by SPZ1.